Organism: Mus musculus
Source: TransmiR v3, ChIP-seq

Level 1: binding at a predicted promoter (1):
mmu-mir-101c

Transcription factor: Hdac6 (histone deacetylase 6)
